Organism: Sus scrofa
Source: Gene Ontology annotations
Aspect: biological process
Evidence codes: IEA electronic annotation

Genes annotated directly: involved in, IEA (6):
- JAG1 (jagged canonical Notch ligand 1)
- NUP133 (nucleoporin 133)
- NUP107 (nucleoporin 107)
- ITGA3 (integrin subunit alpha 3)
- DLL1 (delta like canonical Notch ligand 1)
- SIX2 (SIX homeobox 2)

Further genes annotated to more specific terms (57):
AQP1 BMP7 CD24 CD34 COL4A3 COL4A4 EDN1 EDNRA ENPEP FGF1 FOXC1 FOXD1 FOXJ1 GATA3 GDNF GREM1 HES1 HES5 HEYL HS3ST3A1 HS3ST3B1 IRX1 IRX2 IRX3 KIF26B
KLF15 LGR4 LHX1 MEF2C MYO1E NOTCH1 NPHS1 NPHS2 OSR1 PAX2 PDGFRA PDGFRB PECAM1 PKD1 PLCE1 POU3F3 PROM1 PTPRO SALL1 SEC61A1 SMAD4 SMO SOX9 SULF1 SULF2
TCF21 TFAP2B TMEM59L UMOD WNK4 WNT11 WT1

GO term: nephron development
The process whose specific outcome is the progression of the nephron over time, from its formation to the mature structure. A nephron is the functional unit of the kidney.
Identifier: GO:0072006
Parent terms: is a animal gross anatomical part developmental process; part of kidney development
Child terms with annotated genes: glomerulus development (31); pronephric nephron development (1); nephron epithelium development (49); nephron morphogenesis (27); proximal/distal pattern formation involved in nephron development (5); nephrogenic mesenchyme development (3); metanephric nephron development (24)
